microRNA set: mRNA stabilization (GO:0048255)
Species: Rattus norvegicus
Database: miEAA, GO Annotations indirect mature

microRNAs (4):
- rno-miR-203a-3p
- rno-miR-150-5p
- rno-miR-29a-3p
- rno-miR-29b-3p
